Retrosplenial area, dorsal part, layer 6b
Mus musculus, Enrichr library Allen Brain Atlas

Set type: genes expressed above or below the brain average in a brain structure
Resource: http://www.brain-map.org/

Up-regulated or higher (301):
Smpd1, Gale, Med14, Klf15, Fos, Ulk3, LOC102723903, Mapt, Cux2, Ppme1, Pcdha3, Oxct1, Enam, Pias2, Sirt6, Mef2d, Dgcr8, Cyrib, Grm3, Apba2, Tesmin, Arhgap32, Kdm2a, Prkcb, Ticam2,
Il36a, Gng12, Timm8b, Hoxb4, Pamr1, Meis3, Tbc1d22b, Rhobtb2, Pip5k1a, Erf, Adnp, Zmiz1, Pcdha9, Pde3b, Tnrc6b, Aipl1, Or2b11, Atp12a, Ubash3a, Rnf24, Tpd52, Ccdc25, Pcdha12, Cd300a, Fgf12,
Pcdhb4, Six6, Ppp2r5b, Rnf126, Hp1bp3, Rbl1, Cd209b, Scamp5, Pold3, Cbr3, Hspa8, Hdlbp, Acbd6, E2f1, Spata20, Arfgef1, Itga4, Nfix, Cbx1, Gpcpd1, Cxadr, Rbm18, Ror2, Tanc2, Gucy2d,
Apbb1ip, Nudt4, C19ORF66, Per1, Usp36, Ppid, Nrk, Mgrn1, Herc4, Slc4a10, Pqbp1, Il1f10, Mylip, Tox, Pdlim1, Dolpp1, Hip1r, Pdap1, Srp68, Gadd45a, Nup160, Grk3, H1f6, 6430548M08Rik, Irak1bp1,
Spsb1, Itgav, Gnl1, Usp2, Rell1, Igsf9b, Brsk1, Cyfip2, Gga2, Nae1, Hrh1, Tgfbr1, Col13a1, Ak2, Khdrbs3, Itga5, Arfip2, Ift172, Pcdha10, Scn9a, Stx1b, Ccl24, Efna5, Kif20a, Ak8,
Gadd45g, Scn11a, Tatdn2, Wdr11, Rln3, Sag, H2ac4, Fgf8, Fem1b, Togaram1, SAA2-SAA4, Fndc4, Raph1, Atp8b2, Il18r1, Hsd17b6, Pilrb1, Dusp3, Mapk10, Fli1, Tle4, Asah1, Ptpn7, Rpgrip1, Ermap,
Gys2, Ccn2, Pard3, Dmrt2, Ube2v1, Soat2, Rims2, Aig1, Zfp74, Impdh1, Tmem217, Abraxas1, Mical2, Chrna10, Cnbp, Kcnn3, KIAA1462, Foxo3, Tmem82, Rorb, KIAA1107, Ddx50, Ppm1l, Nptx2, Mknk2,
Ppp6r1, Rprm, Stk35, Apbb1, Lilra5, Ppp1r16a, Slc25a20, Arhgef3, Rdm1, Spag5, Hmgcr, Dhh, Sdk2, Pkhd1l1, Serpinb13, Mnt, Cdkn1a, Myl4, Nmd3, Tab3, Tulp3, Psmd4, Adamts4, Hoxc12, Galnt7,
Abcg8, Tbc1d24, Snx14, Gpr146, Wwc1, Thap4, Vps13b, Klf9, Sypl2, Cdipt, Mbd4, F8, Nr4a3, Atp1a1, Pak5, Nop53, Gpi1, Sumo2, Sstr4, Cdc42bpg, Zranb3, Smndc1, Doc2a, Ephb6, Ptbp1,
Akap3, Abcb4, Npas4, Hoxa5, Ntrk2, Inhbe, Snrnp25, Dkk3, Gfod2, Ier5, Tceal9, Trib1, Fuca2, Cacnb4, Lrrc19, Tra2b, Eif2ak4, Fgf1, Rab11fip4, Zfyve1, Pitx3, Lratd2, Cnot7, Xab2, Gpank1,
Tmem240, Acsf3, C3ar1, Klc1, Dsg3, Cyp24a1, Slc35b3, Cntn3, Rsad1, Klhdc2, Cdh12, Clstn2, C10ORF107, Bax, Ralbp1, Tkfc, Kat14, Coq10b, Pdgfb, Tlcd3b, Dok5, Adamts9, Slc8a1, Cercam, Ccn1,
Dnai2, Pex11a, Dll4, Satb1, Pfkm, Hdhd5, Actl6b, Stac2, Dtx3, Bmal1, Chmp4c, Il17a, Atp2a2, Tuba1b, Bmf, Gata2, Slc1a2, Cenpb, Actr10, Fgf4, Sun1, Fbln2, Psd3, Plcz1, Col5a1,
Vps13a

Down-regulated or lower (300):
Tgif1 Fahd1 Hgfac Myl6b Asb9 Plekhf2 Vwa1 Lmcd1 Nmu Pigb Ldlr Radil Camsap1 Akr1d1 Mmp9 Bri3 Rab39a Efl1 Bsx Msh4 Wdr55 Rfk Txndc5 Gstm2 C12ORF56
Ddx11 Tmprss5 Pik3ap1 Art4 Hpse2 Adi1 C20ORF196 B3gat3 Ube2q2 L2hgdh Rpp30 Sfxn2 Plk3 C3 B3gnt8 C9ORF85 Gkap1 Vps4a Or51i2 Nupr1 Haus8 Creb3l1 Polr3k Zfp608 Tcf21
Ythdf2 Eri1 Glo1 Ctxn2 Ly6g6c Syce3 Ghr NAT6 Polr3e Abcg2 Icam1 Nek5 Rcc1 Dhrs13 Plaat5 C16ORF54 Slc16a9 Dnajc1 Ifrd2 Smad2 Ctla4 Lsm10 Rpl30 Rtkn2 Zfp410
Ptpmt1 Rhov Capza1 Rpl18a Vkorc1 Postn Akap8 Pla1a Rnaseh2a Lrch1 Plg Shmt1 Col9a2 Glb1l2 Colec12 Axin1 Pigv Miox Kdm4d Cnot6 Itgb1bp1 Rfxank Cd74 Wnt7a Slc6a19
Lzic Mcc Ldhd Enox2 OR13C8 C12ORF60 Rps6ka6 Mkrn1 Haus4 Polk Ankrd44 Tyw3 Gimap4 Qtgal Ankrd2 Kctd14 Mttp Tmpo Mtr Arhgap22 Dcbld1 Cby3 Fbxl4 Chrm5 Lamb2
Bphl Saxo4 Arhgef16 Bbox1 Casp2 Abcc12 Dapk2 Pdss2 Col9a1 Eno4 Cd5l Vps11 Cyb561d2 Tmc4 Atg10 Batf2 Arf6 Tmprss11d Efhd1 Acmsd Pdik1l C14ORF119 Magel2 Ifit1 Actl6a
Plcb3 Krtcap2 Cd320 Rala Top3a Mepce C16ORF13 Lcn6 Rcbtb2 Mmp11 Cbr4 Prlhr Cyp2e1 Cxcl10 Fmnl3 Klf11 Prpf40b Adam11 Itpkb Lrrc49 Eml6 Tmed3 Gast D2hgdh Srd5a3
Tas2r138 Or4m1 Epo Rhbdf2 Sema3d Sntg2 Agrn Fastkd2 Pdgfrl Aaas LOC100506944 Rimkla Xkr8 Abhd4 Bbs7 Ighmbp2 Fhad1 Nudt1 Capn9 Upk1b Fhdc1 Adam28 Tfpi Pigf Cdk18
Tbrg4 Pdk4 Tspan10 E4f1 Micall2 Prdm5 Cib4 Dck Mrgprx3-ps Lgals8 Mettl21a Sh2d1b1 Cnga2 Slc25a35 Rrad TAS2R41 Casp14 Tmub1 Rtl4 Gpc4 Gemin5 Mylk Dnmt3b Ssr1 Mgarp
C1ORF85 Lrrc43 Lsm2 Zfand2a Xkr5 Stk32a Btk Gtf3c5 Irf4 Tmem207 Myo3b Rag2 Gpx2 Eif4enif1 Hmga1 Kdm5d Ercc6l Gk Calr3 Bmx Pabpc4 Shq1 C19ORF24 Hibch Riok1
Crybg2 Nlrc3 Mpzl3 Alkbh3 Dmbt1 Ppih Siglece Scpep1 C5ORF30 Tmem171 Mrpl50 Pecr Top3b Ttc24 Kctd21 Cox4i2 Prelid3b Pdcd6 Elof1 Bche B3galt5 Hpn Ap3s2 Dera Grhl2
C8ORF37 Zc3h8 Apoc2 Tnk1 Tmem79 Ccdc85a Spef1 Gli1 Nobox Isoc1 Pepd Lrrc27 Zdhhc4 HIST1H2BI Lgr5 Unc5cl Nhs Timcc Ocel1 Jmjd8 Ift52 Vps4b Adad2 Ttll10 Rpp21
